GO term: response to steroid hormone
Species: Homo sapiens
Database: Gene Ontology annotations
Description: Any process that results in a change in state or activity of a cell or an organism (in terms of movement, secretion, enzyme production, gene expression, etc.) as a result of a steroid hormone stimulus.
Identifier: GO:0048545
Synonyms: response to steroid hormone stimulus
Parent terms: is a response to hormone; is a response to lipid
Child terms with annotated genes: response to corticosteroid (141); response to progesterone (31); cellular response to steroid hormone stimulus (144)
Aspect: biological process
Evidence codes: IBA biological aspect of ancestor; IEA electronic annotation; IEP expression pattern

Genes annotated directly (1):
- ABCA2 (ATP binding cassette subfamily A member 2): involved in, IEP PMID:15238223

Genes annotated directly: involved in, IEA (20):
ACR, ASS1, AXIN2, CCND1, COL1A1, CPS1, DAB2, FOS, HSD11B2, IDH1, IGFBP2, LOX, MDM2, OXT, PPP1R9B, RBBP7, SPP1, SRD5A2, SST, UCP3

Genes annotated directly: involved in, IBA (5):
JUNB JUN PAQR7 JUND PAQR8

Further genes annotated to more specific terms (232):
AANAT, ABCA3, ABHD2, ACOD1, ADAM9, ADTRP, AGL, AIFM1, AKR1C3, ALAD, ALPL, ANXA1, AQP1, AR, AREG, ATP1A1, ATP1A2, ATP1A3, ATP5F1A, AVPR1A, BCHE, BCL2L11, BGLAP, BMP6, C1orf116,
CAD, CALCOCO1, CALCR, CALM3, CALR, CARD9, CARTPT, CASP3, CASP9, CAV1, CCDC62, CD38, CDO1, CFLAR, CLDN1, CLDN4, CPN1, CSN1S1, CST11, CYBA, CYBB, DAXX, DDX17, DDX5, DDX54,
DEFA1, DEFA3, DSG1, DUSP1, EDN1, EFCAB6, EGLN2, EPO, ERRFI1, ESR1, ESR2, ESRRA, ESRRB, ESRRG, FAM107A, FECH, FLT3, FOSB, FOXO3, GABRB1, GBA1, GHR, GHRHR, GHSR, GLB1,
GOT1, GPER1, GPI, GRM5, GSK3A, GSK3B, GSTP1, HCN2, HDAC2, HMGCS2, HNRNPU, HSPA1A, HSPA1B, HSPA8, IGFBP7, IL10, IL1RN, IL22, IL6, INHBA, ISL1, JAK2, KDM3A, KDM4C, KLF9,
KRAS, LCAT, MAP2K1, MDK, MED1, MGARP, MSTN, MT-ND3, NCOA1, NCOA4, NEDD4, NEFL, NEUROD1, NKX2-2, NKX3-1, NR1D1, NR1H3, NR2C1, NR2E1, NR2E3, NR3C1, NR3C2, NR4A3, OR51E2, PADI2,
PARK7, PARP1, PCK1, PCK2, PCNA, PDCD7, PDE3A, PDX1, PGR, PGRMC2, PHB1, PIK3CA, PLPP1, PMEPA1, POR, POU4F2, PPARA, PPARD, PPARGC1B, PRKCA, PRKN, PTGDS, PTGER2, PTPRC, PTPRU,
RBFOX2, REST, RHOXF1, RNF14, RPL27, RWDD1, RXRA, RXRB, RXRG, S100B, SAFB, SCGB1A1, SCGB2A1, SCGB2A2, SCNN1A, SCNN1B, SCNN1D, SCNN1G, SERPINF1, SH3RF1, SLC12A3, SLIT2, SLIT3, SOX10, SOX30,
SRC, SRD5A1, SREBF1, SSTR2, SSTR4, SSTR5, STC1, STK39, TACR1, TADA3, TAT, TBX2, TBX21, TDO2, TFAP4, TFPI, TGFB1, TGFB2, TGFB3, THBS1, TMF1, TNF, TRERF1, TRIM63, TRIP4,
TSPO, TXNIP, UBE2L3, UBE3A, UBR5, UCN, UCN3, UCP2, UGT1A1, UGT1A10, UGT1A3, UGT1A4, UGT1A5, UGT1A6, UGT1A7, UGT1A8, UGT1A9, URI1, USP8, VDR, VPS54, WBP2, WNK4, WNT7B, YAP1,
YWHAH, ZDHHC7, ZFP36, ZFP36L1, ZFP36L2, ZMIZ1, ZNF764
